Organism: Mus musculus
Source: miEAA, GO Annotations indirect mature

microRNAs (8):
- mmu-miR-1192
- mmu-miR-136-5p
- mmu-miR-190a-5p
- mmu-miR-208a-3p
- mmu-miR-208b-3p
- mmu-miR-495-3p
- mmu-miR-499-5p
- mmu-miR-5101

microRNA set: caudate nucleus development (GO:0021757)
